Organism: Homo sapiens
Source: Harmonizome dataset DisGeNET Gene-Disease Associations
Set type: disease
Association: gene-disease associations curated from genetic association studies
Measurement: genetic association by data aggregation from genome-wide association and other genetic association studies

Genes (150):
- UVSSA (UV stimulated scaffold protein A)
- CHEK1 (checkpoint kinase 1)
- IL7R (interleukin 7 receptor)
- ERCC4 (ERCC excision repair 4, endonuclease catalytic subunit)
- NES (nestin)
- HMOX1 (heme oxygenase 1)
- MT2A (metallothionein 2A)
- ERCC1 (ERCC excision repair 1, endonuclease non-catalytic subunit)
- ADA (adenosine deaminase)
- CYP3A5 (cytochrome P450 family 3 subfamily A member 5)
- BTN2A2 (butyrophilin subfamily 2 member A2)
- POLR3A (RNA polymerase III subunit A)
- XPC (XPC complex subunit, DNA damage recognition and repair factor)
- PCYT1A (phosphate cytidylyltransferase 1A, choline)
- PTPN11 (protein tyrosine phosphatase non-receptor type 11)
- SETD2 (SET domain containing 2, histone lysine methyltransferase)
- ATAT1 (alpha tubulin acetyltransferase 1)
- BDNF (brain derived neurotrophic factor)
- POLH (DNA polymerase eta)
- SMN2 (survival of motor neuron 2, centromeric)
- ERCC8 (ERCC excision repair 8, CSA ubiquitin ligase complex subunit)
- TP53 (tumor protein p53)
- GTF2H4 (general transcription factor IIH subunit 4)
- APEX1 (apurinic/apyrimidinic endodeoxyribonuclease 1)
- SMARCA2 (SWI/SNF related BAF chromatin remodeling complex subunit ATPase 2)
- XPA (XPA, DNA damage recognition and repair factor)
- PNO1 (partner of NOB1 homolog)
- EPO (erythropoietin)
- BMP2 (bone morphogenetic protein 2)
- CTCF (CCCTC-binding factor)
- SMN1 (survival of motor neuron 1, telomeric)
- GYPE (glycophorin E (MNS blood group))
- GTF2H2 (general transcription factor IIH subunit 2)
- ERCC6 (ERCC excision repair 6, chromatin remodeling factor)
- MS4A2 (membrane spanning 4-domains A2)
- DLK1 (delta like non-canonical Notch ligand 1)
- PARP1 (poly(ADP-ribose) polymerase 1)
- ISG20 (interferon stimulated exonuclease gene 20)
- CYBB (cytochrome b-245 beta chain)
- TEAD1 (TEA domain transcription factor 1)
- AFP (alpha fetoprotein)
- HIF1A (hypoxia inducible factor 1 subunit alpha)
- ROBO3 (roundabout guidance receptor 3)
- ANXA5 (annexin A5)
- RAF1 (Raf-1 proto-oncogene, serine/threonine kinase)
- MDM2 (MDM2 proto-oncogene)
- SYT9 (synaptotagmin 9)
- TGFB1 (transforming growth factor beta 1)
- GYPB (glycophorin B (MNS blood group))
- ERCC3 (ERCC excision repair 3, TFIIH core complex helicase subunit)
- FOXP3 (forkhead box P3)
- DHFR (dihydrofolate reductase)
- SIRT1 (sirtuin 1)
- OGG1 (8-oxoguanine DNA glycosylase)
- OLR1 (oxidized low density lipoprotein receptor 1)
- ABCB1 (ATP binding cassette subfamily B member 1)
- SLC25A38 (solute carrier family 25 member 38)
- AKR1B1 (aldo-keto reductase family 1 member B)
- IGF1 (insulin like growth factor 1)
- SUN1 (Sad1 and UNC84 domain containing 1)
- GTF2H1 (general transcription factor IIH subunit 1)
- RIT1 (Ras like without CAAX 1)
- ENDOV (endonuclease V)
- SLC12A9 (solute carrier family 12 member 9)
- ALPL (alkaline phosphatase, biomineralization associated)
- WRN (WRN RecQ like helicase)
- BANF1 (barrier to autointegration nuclear assembly factor 1)
- LMNA (lamin A/C)
- DLL1 (delta like canonical Notch ligand 1)
- IL2RA (interleukin 2 receptor subunit alpha)
- POLD1 (DNA polymerase delta 1, catalytic subunit)
- TERF1 (telomeric repeat binding factor 1)
- TBC1D9 (TBC1 domain family member 9)
- HFM1 (helicase for meiosis 1)
- IL10 (interleukin 10)
- PON1 (paraoxonase 1)
- IFNB1 (interferon beta 1)
- ERCC2 (ERCC excision repair 2, TFIIH core complex helicase subunit)
- IL18 (interleukin 18)
- ZMPSTE24 (zinc metallopeptidase STE24)
- CDCA8 (cell division cycle associated 8)
- PYCR1 (pyrroline-5-carboxylate reductase 1)
- GTF2H5 (general transcription factor IIH subunit 5)
- ERCC5 (ERCC excision repair 5, endonuclease)
- SMARCA1 (SNF2 related chromatin remodeling ATPase 1)
- COMT (catechol-O-methyltransferase)
- SOS1 (SOS Ras/Rac guanine nucleotide exchange factor 1)
- AMPD1 (adenosine monophosphate deaminase 1)
- DCN (decorin)
- NR1H2 (nuclear receptor subfamily 1 group H member 2)
- CCL2 (C-C motif chemokine ligand 2)
- GTF2H3 (general transcription factor IIH subunit 3)
- ATR (ATR checkpoint kinase)
- CSH1 (chorionic somatomammotropin hormone 1)
- GLB1 (galactosidase beta 1)
- CAT (catalase)
- MAPK8 (mitogen-activated protein kinase 8)
- MET (MET proto-oncogene, receptor tyrosine kinase)
- RAD52 (RAD52 DNA repair protein)
- POLQ (DNA polymerase theta)
- PPIF (peptidylprolyl isomerase F)
- HDAC6 (histone deacetylase 6)
- FEN1 (flap structure-specific endonuclease 1)
- VEGFA (vascular endothelial growth factor A)
- IL6 (interleukin 6)
- USP7 (ubiquitin specific peptidase 7)
- AHR (aryl hydrocarbon receptor)
- NOS3 (nitric oxide synthase 3)
- SETDB1 (SET domain bifurcated histone lysine methyltransferase 1)
- CD38 (CD38 molecule)
- MAPK3 (mitogen-activated protein kinase 3)
- HDAC9 (histone deacetylase 9)
- B4GALT7 (beta-1,4-galactosyltransferase 7)
- CCL3 (C-C motif chemokine ligand 3)
- NEFM (neurofilament medium chain)
- PKM (pyruvate kinase M1/2)
- CPAP (centrosome assembly and centriole elongation protein)
- ALAS2 (5'-aminolevulinate synthase 2)
- PHF11 (PHD finger protein 11)
- GZMB (granzyme B)
- MYRF (myelin regulatory factor)
- TUBA1B (tubulin alpha 1b)
- CDKN1A (cyclin dependent kinase inhibitor 1A)
- GYPA (glycophorin A (MNS blood group))
- PPID (peptidylprolyl isomerase D)
- XAB2 (XPA binding protein 2)
- TERF2 (telomeric repeat binding factor 2)
- HSPA9 (heat shock protein family A (Hsp70) member 9)
- PECAM1 (platelet and endothelial cell adhesion molecule 1)
- KRAS (KRas proto-oncogene, GTPase)
- PGBD3 (piggyBac transposable element derived 3)
- KL (klotho)
- SFRP1 (secreted frizzled related protein 1)
- LZTR1 (leucine zipper like post translational regulator 1)
- RAD51 (RAD51 recombinase)
- TBPL1 (TATA-box binding protein like 1)
- ALDH2 (aldehyde dehydrogenase 2 family member)
- BLM (BLM RecQ like helicase)
- PTH (parathyroid hormone)
- SPRTN (SprT-like N-terminal domain)
- SMARCA4 (SWI/SNF related BAF chromatin remodeling complex subunit ATPase 4)
- IL2RB (interleukin 2 receptor subunit beta)
- AKT1 (AKT serine/threonine kinase 1)
- APOE (apolipoprotein E)
- CSH2 (chorionic somatomammotropin hormone 2)
- CEP63 (centrosomal protein 63)
- ATF3 (activating transcription factor 3)
- BRCA2 (BRCA2 DNA repair associated)
- EYA1 (EYA transcriptional coactivator and phosphatase 1)
- HTRA3 (HtrA serine peptidase 3)

Set: Cockayne Syndrome
An autosomal recessive disease that is caused by rare mutations in two DNA excision repair proteins, ERCC-8 and ERCC-6, and characterized by growth failure, impaired development of the nervous system, abnormal sensitivity to sunlight (photosensitivity), and premature aging. (Human Disease Ontology, DOID_2962)
Link: https://www.disgenet.org/browser/0/1/0/C0751037
